Organism: Homo sapiens
Source: Probes & Drugs

Targets (7):
- ALDH1A1 (aldehyde dehydrogenase 1 family member A1): biochemical pActivity 4.4
- CYP3A4 (cytochrome P450 family 3 subfamily A member 4): biochemical pActivity 4.4
- FTL (ferritin light chain): biochemical pActivity 4.65
- HSD17B1 (hydroxysteroid 17-beta dehydrogenase 1): inhibitor
- KDM4E (lysine demethylase 4E): biochemical pActivity 5.1
- POLB (DNA polymerase beta): biochemical pActivity 4.0
- SHBG (sex hormone binding globulin): biochemical pActivity 8.51

Compound: EQUILIN
